# Epididymal cyst

Organism: Homo sapiens
Source: Human Phenotype Ontology gene annotations

A smooth, extratesticular, spherical cyst in the head of the epididymis.

Genes with this phenotype in their diseases (5):
- PIK3CA (phosphatidylinositol-4,5-bisphosphate 3-kinase catalytic subunit alpha): Segmental progressive overgrowth syndrome with fibroadipose hyperplasia (ORPHA:314662, occasional)
- CCND1 (cyclin D1): Von Hippel-Lindau disease (ORPHA:892, very rare); von Hippel-Lindau disease (OMIM:193300)
- SRCAP (Snf2 related CREBBP activator protein): Floating-Harbor syndrome (ORPHA:2044, occasional); Floating-Harbor syndrome (OMIM:136140, 1/13)
- HNF1B (HNF1 homeobox B): renal cysts and diabetes syndrome (OMIM:137920)
- VHL (von Hippel-Lindau tumor suppressor): Von Hippel-Lindau disease (ORPHA:892, very rare); von Hippel-Lindau disease (OMIM:193300)

Identifier: HP:0030424
Synonyms: Epididymal cysts
Parent terms: is a Abnormal epididymis morphology
